microRNA set: GO0005802 trans golgi network
Species: Mus musculus
Database: miEAA, miRWalk GO mature

microRNAs (29):
mmu-let-7b-5p mmu-miR-124-3p mmu-miR-136-5p mmu-miR-149-5p mmu-miR-15a-5p mmu-miR-17-5p mmu-miR-181a-5p mmu-miR-190a-5p mmu-miR-195a-5p mmu-miR-19b-3p mmu-miR-205-5p mmu-miR-223-3p mmu-miR-24-3p mmu-miR-26a-5p mmu-miR-297a-5p mmu-miR-298-5p mmu-miR-301b-3p mmu-miR-30e-5p mmu-miR-324-3p mmu-miR-328-3p mmu-miR-340-5p mmu-miR-34b-5p mmu-miR-362-5p mmu-miR-425-5p mmu-miR-466h-5p
mmu-miR-541-5p mmu-miR-758-3p mmu-miR-7b-5p mmu-miR-9-5p
